Gene set: SP1_HepG2_hg19_2
Species: Homo sapiens
Database: Harmonizome dataset ENCODE Transcription Factor Binding Site Profiles
Set type: transcription factor binding site profile
Association: gene-transcription factor binding site profile associations by binding of transcription factor near transcription start site of gene in cell line
Measurement: transcription factor DNA-binding by ChIP-seq

Genes (203):
ABCC6, ABCC6P1, ADARB1, ANKRD30BL, ANP32E, BLOC1S1, BLOC1S1-RDH5, BOLA2, BOLA2B, BTN3A1, C12orf57, C14orf93, CCDC170, CEP72, COL27A1, COMMD4, CTSA, DDX11L1, DDX11L10, DDX11L2, DDX11L9, DHRS13, DHRS2, DUX4, DUX4L2,
DUX4L3, DUX4L4, DUX4L5, DUX4L6, DUX4L7, DUX4L8, EAPP, EPB41L4B, EVI5L, FAM117B, FAM138A, FAM138B, FAM138C, FAM138E, FAM138F, FAM182B, FAM27B, FAM86C1P, FARP2, FRG1BP, GET4, GRN, GSTA4, GUSBP15, GUSBP3,
H2AC18, H2AC19, H2BC18, H2BC20P, H3C13, H3C14, H3C15, H4C11, H4C12, H4C14, H4C15, HERC2, HERC2P2, HERC2P3, HEXA, HEXA-AS1, IGSF8, KIAA0930, LAMP1, LINC00273, LOC100132352, LOC100190986, LOC100288778, LOC606724, LOC613037,
LOC642236, LRRC3, LYNX1, MAB21L3, MARCHF8, MCOLN1, MIR1973, MIR3180-1, MIR3180-2, MIR3180-3, MIR3180-5, MIR3648-1, MIR3687-1, MIR4461, MIR4485, MIR663A, MIR663B, MTRNR2L1, MTRNR2L10, MTRNR2L2, MTRNR2L3, MTRNR2L6, MTRNR2L8, NAB2, NAGPA,
NBPF15, NEURL2, NHERF2, NPIPB3, NSMCE2, OR4F16, OR4F29, OR4F3, OTOAP1, PILRB, PIM1, PKD1, PLA2G10, PMS2P1, PMS2P2, PMS2P5, POLDIP3, POLR1B, POLR2J2, POLR2J3, PPIAL4A, PPIAL4C, PPIAL4D, PPIAL4E, PPIAL4F,
PPIAL4G, RABL2A, RABL2B, RAD51AP2, REXO1L1P, REXO1L2P, RGPD2, RNU11, RNU12, RNU4ATAC, ROCK1P1, RPL23AP7, RRN3P3, RUMY1, RUMY2, RUMY4, SLC7A5P1, SLX1A, SLX1A-SULT1A3, SLX1B, SLX1B-SULT1A4, SMA4, SMG1, SNAR-A1, SNAR-A12,
SNAR-A13, SNAR-A2, SNAR-C1, SNAR-C2, SNAR-C3, SNAR-C4, SNAR-C5, SNORA14B, SNX16, SPATC1L, SRGAP2B, SSR4P1, STAG3L1, STAG3L2, STAG3L3, STK17A, SULT1A3, SULT1A4, SYPL1, TEKT4P2, TFDP1, TMEM140, TMEM216, TMEM248, TOMM20,
TRMO, TSPY1, TSPY2, TSPY3, TSPY4, TSPY8, TTI2, TWF2, UBE2Q2P2, UCKL1, VPS33A, WASH3P, WASH5P, WASH7P, WASHC1, WASHC2A, WASHC2C, WASHC5, WDR74, WWP2, ZNF710, ZNF717, ZNF784, ZNG1A, ZNG1B,
ZNG1C, ZNG1E, ZNG1F
